Cell type: Astrocyte, Heart
Species: Homo sapiens
Database: CellMarker 2.0
Cell Ontology: CL:0000127
Papers: Identification of astroglia-like cardiac nexus glia that are critical regulators of cardiac development and function. PLoS biology 2021 (PMID 34793438)
Tissue: Heart
Condition: normal

Marker genes (9):
- ALDH1A1 (aldehyde dehydrogenase 1 family member A1): experiment (PMID 34793438)
- ALDH1L1 (aldehyde dehydrogenase 1 family member L1): experiment (PMID 34793438)
- AQP4 (aquaporin 4): experiment (PMID 34793438)
- CDH11 (cadherin 11): experiment (PMID 34793438)
- GFAP (glial fibrillary acidic protein): experiment (PMID 34793438)
- GLUL (glutamate-ammonia ligase): experiment (PMID 34793438)
- ID1 (inhibitor of DNA binding 1): experiment (PMID 34793438)
- S100B (S100 calcium binding protein B): experiment (PMID 34793438)
- SLC1A3 (solute carrier family 1 member 3): experiment (PMID 34793438)
